microRNA set: B3GALT6
Species: Homo sapiens
Database: miEAA, NPInter mature

microRNAs (17):
- hsa-miR-1264
- hsa-miR-140-3p
- hsa-miR-148a-3p
- hsa-miR-148b-3p
- hsa-miR-197-3p
- hsa-miR-1976
- hsa-miR-3118
- hsa-miR-3164
- hsa-miR-3193
- hsa-miR-4269
- hsa-miR-4328
- hsa-miR-483-3p
- hsa-miR-548n
- hsa-miR-575
- hsa-miR-593-3p
- hsa-miR-602
- hsa-miR-96-3p
